Organism: Homo sapiens
Source: Harmonizome dataset GO Biological Process Annotations 2023
Set type: biological process
Association: gene-biological process associations from curated gene annotations
Measurement: association by literature curation

Genes (184):
MRPL27, MRPL36, RPL17, MRPL18, EIF4G2, EEF2, EIF5A, IGF2BP3, MRPS21, MRPL37, ST3GAL4, RRBP1, ZAR1, ASMT, RPS26, POLL, RPS15, RPS28, MRPS33, MRPS18C, GAL3ST4, MRPL23, RPL18, ALAS1, EEF1A2,
RPL5, DARS1, RPL26, COPS5, RPS6, EIF4G1, MRPS14, RPL23A, RPS3A, MRPL9, MRPL12, HBS1L, FUT9, WARS1, MRPS18B, MRPL42, RPL27, MRPS17, RPL14, RPS15A, RPS17, FARSB, MRPL28, RPS8, POLD3,
MRPL11, RPLP1, RPS11, MRPS15, EEF2K, RPS9, RPS13, LARGE1, RPL8, RPL35, MRPL10, EIF4EBP2, RPS27, EEF1B2, RPS23, RPL3L, RPS24, RPS16, MRPL24, PABPC4, RPL13A, B4GALT5, RPL18A, RPL7, MRPL55,
A4GNT, TSFM, HARS1, MRPS16, EIF5AL1, ZAR1L, RPL22, EXT1, GCNT1, MRPL13, MRPL3, MRPL34, RPL31, RPS27A, AGO2, RPL36AL, MRPS7, RPLP2, MRPL51, GTPBP2, EEF1G, MRPL43, YARS2, ALAS2, RPS7,
RPL39, MRRF, RPL15, EXT2, RPS14, RPS29, RPS19, RPS3, RPL37A, RPL6, RPL9, MRPS18A, GTPBP1, RPL32, MRPL52, TYMS, GAL3ST2, EEF1A1P5, TUFM, RPS4X, RPL38, RPS6KB2, RPL41, SARS1, RPL35A,
RPL34, RPL29, APOE, MRPS6, MRPS11, ST3GAL2, MRPL35, SLC11A1, EIF5A2, RPS20, RPL12, RPL3, RPL10, RPL28, RPL37, RPL21, GSPT2, RPS18, INHA, ABCF1, RPS25, RPS4Y2, RPS5, GSPT1, RPL11,
INHBA, DHPS, RPS2, RPS21, RPL4, EEF1A1, MRPL41, RPL27A, HARS2, RPS10, RPLP0, POLD2, RPL19, SRBD1, EEF1D, POLD1, RPL7A, TERT, GOLPH3, RPL13, FAU, B3GNT1, RPL10A, MRPS5, RPL24,
TNIP1, RPL30, PTH, MRPL14, RPSA, RPS4Y1, MRPS12, COL5A1, RPL36

Set: macromolecule biosynthetic process
The chemical reactions and pathways resulting in the formation of a macromolecule, any molecule of high relative molecular mass, the structure of which essentially comprises the multiple repetition of units derived, actually or conceptually, from molecules of low relative molecular mass. (Gene Ontology, GO_0009059)
Link: http://amigo.geneontology.org/amigo/term/GO_0009059
